# No breathing problems during period of job 22616 0

Organism: Homo sapiens
Source: Enrichr library UK Biobank GWAS v1
Set type: genes mapped to variants associated with a trait
Resource: https://www.ukbiobank.ac.uk/tag/gwas/

Genes (71):
- ADAMTSL1 (ADAMTS like 1)
- ADGRL3 (adhesion G protein-coupled receptor L3)
- AGTPBP1 (ATP/GTP binding carboxypeptidase 1)
- AHR (aryl hydrocarbon receptor)
- ARSJ (arylsulfatase family member J)
- BANF2 (BANF family member 2)
- BMP2 (bone morphogenetic protein 2)
- C10orf90 (chromosome 10 open reading frame 90)
- CPPED1 (calcineurin like phosphoesterase domain containing 1)
- DACH2 (dachshund family transcription factor 2)
- DLG2 (discs large MAGUK scaffold protein 2)
- DLGAP1 (DLG associated protein 1)
- DNM3 (dynamin 3)
- DOCK8 (dedicator of cytokinesis 8)
- DOK5 (docking protein 5)
- DSCR4 (Down syndrome critical region 4)
- EMB (embigin)
- ENPP6 (ectonucleotide pyrophosphatase/phosphodiesterase 6)
- ETAA1 (ETAA1 activator of ATR kinase)
- FBXO8 (F-box protein 8)
- FIG4 (FIG4 phosphoinositide 5-phosphatase)
- FMO4 (flavin containing dimethylaniline monoxygenase 4)
- FOXP1 (forkhead box P1)
- FRMD3 (FERM domain containing 3)
- GJB5 (gap junction protein beta 5)
- HAPSTR1 (HUWE1 associated protein modifying stress responses)
- HSD17B12 (hydroxysteroid 17-beta dehydrogenase 12)
- ID4 (inhibitor of DNA binding 4)
- IGLL1 (immunoglobulin lambda like polypeptide 1)
- JMJD1C (jumonji domain containing 1C)
- KCNU1 (potassium calcium-activated channel subfamily U member 1)
- KIF12 (kinesin family member 12)
- LINC02898 (long independently transcribed non-coding RNA 2898)
- LRRTM2 (leucine rich repeat transmembrane neuronal 2)
- MAGEC2 (MAGE family member C2)
- MAN1A1 (mannosidase alpha class 1A member 1)
- MIA2 (MIA SH3 domain ER export factor 2)
- MTRES1 (mitochondrial transcription rescue factor 1)
- NCAM2 (neural cell adhesion molecule 2)
- NDUFV1 (NADH:ubiquinone oxidoreductase core subunit V1)
- OR5B21 (olfactory receptor family 5 subfamily B member 21)
- OTX2 (orthodenticle homeobox 2)
- PDE4D (phosphodiesterase 4D)
- PEPD (peptidase D)
- PPM1A (protein phosphatase, Mg2+/Mn2+ dependent 1A)
- PWP2 (PWP2 small subunit processome component)
- RAB11FIP2 (RAB11 family interacting protein 2)
- RIPK2 (receptor interacting serine/threonine kinase 2)
- RRP1 (ribosomal RNA processing 1)
- S1PR1 (sphingosine-1-phosphate receptor 1)
- SAMD12 (sterile alpha motif domain containing 12)
- SENP2 (SUMO specific peptidase 2)
- SEPTIN9 (septin 9)
- SMOC2 (SPARC related modular calcium binding 2)
- SNX10 (sorting nexin 10)
- SOX21 (SRY-box transcription factor 21)
- SPATA13 (spermatogenesis associated 13)
- SPTB (spectrin beta, erythrocytic)
- ST6GAL2 (ST6 beta-galactoside alpha-2,6-sialyltransferase 2)
- STK32B (serine/threonine kinase 32B)
- STK36 (serine/threonine kinase 36)
- TBC1D32 (TBC1 domain family member 32)
- TENM2 (teneurin transmembrane protein 2)
- THSD7A (thrombospondin type 1 domain containing 7A)
- TRPC6 (transient receptor potential cation channel subfamily C member 6)
- TRPM1 (transient receptor potential cation channel subfamily M member 1)
- VSTM2A (V-set and transmembrane domain containing 2A)
- VWC2 (von Willebrand factor C domain containing 2)
- WSCD2 (WSC domain sialate O sulfotransferase 2)
- ZNF536 (zinc finger protein 536)
- ZSCAN32 (zinc finger and SCAN domain containing 32)
